# rna-dependent dna replication

Organism: Homo sapiens
Source: Harmonizome dataset GO Biological Process Annotations 2015
Set type: biological process

A DNA replication process that uses RNA as a template for RNA-dependent DNA polymerases (e.g. reverse transcriptase) that synthesize the new strands. (Gene Ontology, GO_0006278)

Genes (14):
CNOT12 DKC1 MRE11 PINX1 POT1 PPIA PTGES3 RAD50 RFC1 TEP1 TERF1 TERF2 TERF2IP TERT

Link: http://amigo.geneontology.org/amigo/term/GO:0006278
